# GO0009408 response to heat

Organism: Rattus norvegicus
Source: miEAA, miRWalk GO mature

microRNAs (10):
rno-miR-1-3p, rno-miR-122-5p, rno-miR-125a-5p, rno-miR-132-3p, rno-miR-15b-5p, rno-miR-16-5p, rno-miR-290, rno-miR-292-5p, rno-miR-338-3p, rno-miR-664-3p
